Disease: autosomal dominant intellectual developmental disorder 7
Species: Homo sapiens
Database: Alliance of Genome Resources disease annotations
Description: An autosomal dominant intellectual developmental disorder that is characterized by intellectual disability including impaired speech development, autism spectrum disorder including anxious and/or stereotypic behavior problems, and microcephaly and that has material basis in an autosomal dominant mutation of the DYRK1A gene on chromosome 21q22.13.
Identifier: DOID:0070037
Synonyms: autosomal dominant mental retardation 7; autosomal dominant non-syndromic intellectual disability 7; DYRK1A-RELATED CONDITION; DYRK1A-RELATED DISORDER; DYRK1A-RELATED INTELLECTUAL DISABILITY SYNDROME; DYRK1A syndrome
Parent terms: is a autosomal dominant intellectual developmental disorder
Evidence codes: IAGP association of genotype and phenotype; IEA electronic annotation

Associated genes (1):
- DYRK1A (dual specificity tyrosine phosphorylation regulated kinase 1A): implicated via orthology, IEA based on Dyrk1a (Mmu) | implicated, IAGP
